Organism: Homo sapiens
Source: Gene Ontology annotations
Aspect: molecular function
Evidence codes: IDA direct assay; IEA electronic annotation; TAS traceable author statement

Genes annotated directly (3):
- PDGFRB: enables, TAS PMID:2536956
- PDGFRL: enables, TAS PMID:7898930
- PTAFR: enables, TAS PMID:10601267; IDA PMID:1281995; IDA PMID:1656963; IDA PMID:1657923; 1 more

GO term: platelet activating factor receptor activity
Combining with platelet activating factor to initiate a change in cell activity.
Identifier: GO:0004992
Synonyms: PAF receptor activity
Parent terms: is a G protein-coupled receptor activity
